Organism: Homo sapiens
Source: Harmonizome dataset HMDB Metabolites of Enzymes
Set type: metabolite
Association: protein-metabolite associations by manual literature curation
Measurement: association by literature curation

Genes (26):
DGAT1, DGAT2, PNLIPRP3, MGLL, LIPF, PLIN4, PNPLA4, LPL, APOC2, LIPE, LIPC, MTTP, CES1, PNLIPRP1, PNLIP, PLB1, CEL, MOGAT3, GPAT3, MOGAT1, LIPG, PNLIPRP2, PNPLA3, P4HB, MOGAT2,
PNPLA2

Gene set: TG(18:1(9Z)/18:1(11Z)/18:1(9Z))[iso3]
Link: http://www.hmdb.ca/metabolites/HMDB10457
